Organism: Saccharomyces cerevisiae S288C
Source: Gene Ontology annotations
Aspect: molecular function
Evidence codes: IDA direct assay; TAS traceable author statement

Genes annotated directly (1):
- RFT1: enables, IDA (part of glycolipid translocation) PMID:38886340; TAS

GO term: glycolipid floppase activity
Catalysis of the movement of a glycolipid from the cytosolic to the exoplasmic leaflet of a membrane, using energy from the hydrolysis of ATP.
Identifier: GO:0034202
Synonyms: glycolipid floppase activity (cytosolic to exoplasmic leaflet)
Parent terms: is a floppase activity
